Organism: Rattus norvegicus
Source: Gene Ontology annotations
Aspect: molecular function
Evidence codes: IBA biological aspect of ancestor; IDA direct assay; IEA electronic annotation; ISO sequence orthology; ISS sequence or structural similarity

Genes annotated directly (1):
- Pgd: enables, IDA PMID:16284727; IDA PMID:17447164; IDA PMID:21930213; IDA PMID:2843500; 5 more

GO term: phosphogluconate dehydrogenase (decarboxylating) activity
Catalysis of the reaction: 6-phospho-D-gluconate + NADP+ = D-ribulose 5-phosphate + CO2 + NADPH + H+.
Identifier: GO:0004616
Parent terms: is a oxidoreductase activity, acting on the CH-OH group of donors, NAD or NADP as acceptor
